# FOXA1

Organism: Homo sapiens
Source: Enrichr library Transcription Factor PPIs
Set type: proteins that physically interact with the named protein or belong to its complex

Genes (10):
- DLX1 (distal-less homeobox 1)
- ALX4 (ALX homeobox 4)
- SEZ6L2 (seizure related 6 homolog like 2)
- HDAC7 (histone deacetylase 7)
- TLE1 (TLE family member 1, transcriptional corepressor)
- ONECUT1 (one cut homeobox 1)
- AR (androgen receptor)
- ELAVL1 (ELAV like RNA binding protein 1)
- AHR (aryl hydrocarbon receptor)
- H3-4 (H3.4 histone, cluster member)
